# increased histone H4-K12 acetylation at subtelomere during vegetative growth

Organism: Schizosaccharomyces pombe
Source: PomBase single-locus phenotype annotations

A cellular process phenotype observed in the vegetative growth phase of the life cycle in which acetylation of lysine at position 12 of histone H4 in subtelomeric regions occurs to a greater extent than normal.

Genes whose perturbation gives this phenotype (3):
- tor1 (TORC2 serine/threonine protein kinase Tor1): tor1delta (deletion, Chromatin immunoprecipitation experiment) PMID:35157728
- fft3 (protein Fft3): fft3-K418R (amino_acid_mutation, Not assayed or wild type, Chromatin immunoprecipitation experiment) PMID:25798942; fft3delta (deletion, Chromatin immunoprecipitation experiment) PMID:25798942; fft3delta (deletion, Chromatin immunoprecipitation experiment) PMID:21437270
- hat1 (histone acetyltransferase Hat1): hat1delta (deletion, Chromatin immunoprecipitation experiment) PMID:22771823

Identifier: FYPO:0005316
Synonyms: increased histone H4-K12 acetylation at subtelomeric region during vegetative growth; increased histone H4K12 acetylation at subtelomere during vegetative growth; increased subtelomeric histone H4K12 acetylation during vegetative growth
Parent terms: is a increased histone H4 acetylation during vegetative growth; is a increased histone H4-K12 acetylation during vegetative growth
